# Fetal Development-L1-PAEP MECOM Positive Cells

Organism: Homo sapiens
Source: Enrichr library Azimuth 2023
Set type: marker genes of a cell type
Resource: https://azimuth.hubmapconsortium.org/

Genes (9):
AC073218.2, AC104654.1, CP, DEFB1, MECOM, MUC16, RHEX, RP11-510D19.1, RP11-98L5.2
